Organism: Mus musculus
Source: Mouse Genome Informatics, Mammalian Phenotype annotations of single-gene genotypes

Genes whose perturbation gives this phenotype (152):
- 1700016L21Rik: 1700016L21Rik<Tg(Itgax-HBEGF/EGFP)57Lan>/0 PMID:15644449; 1700016L21Rik<Tg(Itgax-HBEGF/EGFP)57Lan>/0 PMID:18591406
- Ahnak: Ahnak<tm1Vtm>/Ahnak<tm1Vtm> PMID:18191595
- Aim2: Aim2<tm1Ktak>/Aim2<tm1Ktak> PMID:22695634
- Apoe: Apoe<tm1Unc>/Apoe<tm1Unc> PMID:9541503
- Bcl3: Bcl3<tm1Sbn>/Bcl3<tm1Sbn> PMID:9133427
- Bhlhe41: Bhlhe41<tm1.2Cdon>/Bhlhe41<tm1.2Cdon> PMID:19881507
- Btla (B and T lymphocyte associated): Btla<tm1Kmm>/Btla<tm1Kmm> PMID:16237069
- Cacnb3: Cacnb3<tm1Acv>/Cacnb3<tm1Acv> PMID:17028169
- Cacnb4 (calcium channel, voltage-dependent, beta 4 subunit): Cacnb4<lh>/Cacnb4<lh> PMID:17028169
- Cadm1: Cadm1<Gt(Ayu21-W34)Imeg>/Cadm1<Gt(Ayu21-W34)Imeg> PMID:22084409
- Card11 (caspase recruitment domain family, member 11): Card11<m1Btlr>/Card11<m1Btlr>
- Carmil2 (capping protein regulator and myosin 1 linker 2): Carmil2<bas>/Carmil2<bas> PMID:23793062
- Ccdc88b: Ccdc88b<m1Pgrs>/Ccdc88b<m1Pgrs> PMID:25403443
- Ccl2 (C-C motif chemokine ligand 2): Ccl2<tm1Rol>/Ccl2<tm1Rol> PMID:9463410; Ccl2<tm1Rol>/Ccl2<tm1Rol> PMID:16728728; Ccl2<tm1Rol>/Ccl2<tm1Rol> PMID:11257138
- Ccl5: Ccl5<tm1Hso>/Ccl5<tm1Hso> PMID:11890717
- Ccr2: Ccr2<tm1Ifc>/Ccr2<tm1Ifc> PMID:11591787; Ccr2<tm1Ifc>/Ccr2<tm1Ifc> PMID:11015448
- Cd160: Cd160<tm1Yxf>/Cd160<tm1Yxf> PMID:25711213
- Cd1d1 (CD1d1 antigen): Cd1d1<tm1Luc>/Cd1d1<tm1Luc> PMID:15485631
- Cd28: Cd28<tm1Mak>/Cd28<tm1Mak> PMID:23793062
- Cd69: Cd69<tm1Naka>/Cd69<tm1Naka> PMID:22474373
- Cd7 (CD7 antigen): Cd7<tm1Bfh>/Cd7<tm1Bfh> PMID:9637484
- Cd74: Cd74<tm1Liz>/Cd74<tm1Liz> PMID:11602620
- Clec4b1: Clec4b1<em#Tsak>/Clec4b1<em#Tsak> PMID:27887882
- Clec4f: Clec4f<tm1Ymed>/Clec4f<tm1Ymed> PMID:23762286
- Clec4n: Clec4n<tm1Yiw>/Clec4n<tm1Yiw> PMID:20493731; Clec4n<tm1.2Mgne>/Clec4n<tm1.2Mgne> PMID:24343653
- Cmah: Cmah<tm1Ykoz>/Cmah<tm1Ykoz> PMID:17296732
- Crtam: Crtam<tm1Achn>/Crtam<tm1Achn> PMID:18329370
- Cxcl10 (C-X-C motif chemokine ligand 10): Cxcl10<tm1Adl>/Cxcl10<tm1Adl> PMID:11907072
- Cxcl16: Cxcl16<tm1Syon>/Cxcl16<tm1Syon> PMID:18056360
- Dhx58: Dhx58<tm1Itl>/Dhx58<tm1Itl> PMID:22841161
- Dusp4: Dusp4<tm1Plev>/Dusp4<tm1Plev> PMID:21085614
- Erap1: Erap1<tm1.1Gnie>/Erap1<tm1.1Gnie> PMID:17277129
- Fads1: Fads1<Gt(IST11525H2)Tigm>/Fads1<Gt(IST11525H2)Tigm> PMID:22534642; Fads1<Gt(IST11525H2)Tigm>/Fads1<+> PMID:22534642
- Fcer1g: Fcer1g<tm1Tks>/Fcer1g<tm1Tks> PMID:10843660
- Flt3 (FMS-like tyrosine kinase 3): Flt3<m1Btlr>/Flt3<m1Btlr> PMID:20457904
- Foxn1: Foxn1<nu>/Foxn1<nu> PMID:9820556
- Fpr2: Fpr2<tm1.2Jimw>/Fpr2<tm1.2Jimw> PMID:20200280
- Fyn: Fyn<tm1Sor>/Fyn<tm1Sor> PMID:22683124
- G6pc2 (glucose-6-phosphatase, catalytic, 2): G6pc2<tm1.1Pesa>/G6pc2<tm1.1Pesa> PMID:20439719
- Gadd45b: Gadd45b<tm1Flv>/Gadd45b<tm1Flv> PMID:14691480
- Gadd45g: Gadd45g<tm1Flv>/Gadd45g<tm1Flv> PMID:11371360
- Gimap5: Gimap5<m1Btlr>/Gimap5<m1Btlr> PMID:20190135
- Gm36723: Gm36723<em1Flv>/Gm36723<em1Flv> PMID:28930659
- H2-DMa: H2-DMa<tm1Luc>/H2-DMa<tm1Luc> PMID:9551884
- H2-M3: H2-M3<tm1Crw>/H2-M3<tm1Crw> PMID:16476767
- Havcr2: Havcr2<tm1Bmed>/Havcr2<tm1Bmed> PMID:22875804; Havcr2<tm1Vlcg>/Havcr2<tm1Vlcg> PMID:24567532
- Hcst: Hcst<tm1.1Cln>/Hcst<tm1.1Cln> PMID:15878887; Hcst<tm1.1Dnax>/Hcst<tm1.1Dnax> PMID:19332875
- Hdac11: Hdac11<tm1.2Mrl>/Hdac11<tm1.2Mrl> PMID:25155994
- Hrh1: Hrh1<tm1Wtn>/Hrh1<tm1Wtn> PMID:9989982; Hrh1<tm1Wtn>/Hrh1<tm1Wtn> PMID:16680192
- Hsp90aa1: Hsp90aa1<tm1.1Udon>/Hsp90aa1<tm1.1Udon> PMID:21930907
- Icos: Icos<tm1Flv>/Icos<tm1Flv> PMID:18292537
- Ido2: Ido2<tm1.2Gcp>/Ido2<tm1.2Gcp> PMID:24402311
- Ifnar2: Ifnar2<tm1Pjh>/Ifnar2<tm1Pjh> PMID:18256672
- Ifng (interferon gamma): Ifng<tm1Ts>/Ifng<tm1Ts> PMID:10878379
- Igha: Igha<tm1Grh>/Igha<tm1Grh> PMID:10072491
- Il12b: Il12b<tm1Jm>/Il12b<tm1Jm> PMID:9529155
- Il12rb1: Il12rb1<tm1Jm>/Il12rb1<tm1Jm> PMID:9257825
- Il13 (interleukin 13): Il4/Il13<tm3Anjm>/Il4/Il13<tm3Anjm> PMID:11591797
- Il15: Il15<tm1Imx>/Il15<tm1Imx> PMID:15845528; Il15<m1Hwata>/Il15<m1Hwata> PMID:22346732
- Il17a: Il17a<tm1Yiw>/Il17a<tm1Yiw> PMID:12354389
- Il17c: Il17c<tm1.1Cdon>/Il17c<tm1.1Cdon> PMID:21982598
- Il18: Il18<tm1Aki>/Il18<tm1Aki> PMID:9529155; Il18<tm1Khe>/Il18<tm1Khe> PMID:18573894
- Il18bp: Il18bp<tm1(KOMP)Vlcg>/Il18bp<tm1(KOMP)Vlcg> PMID:28900426
- Il18r1: Il18r1<tm1Aki>/Il18r1<tm1Aki> PMID:10227969
- Il1b: Il1b<tm1Lvp>/Il1b<tm1Lvp> PMID:11265638
- Il21r: Il21r<tm1Day>/Il21r<tm1Day> PMID:19075398
- Il23a: Il23a<tm1.1Thak>/Il23a<tm1.1Thak> PMID:17277169
- Il27ra: Il27ra<tm1Mak>/Il27ra<tm1Mak> PMID:11672539
- Il2rg: Il2rg<tm1Wjl>/Y PMID:7697543
- Il34: Il34<tm1b(EUCOMM)Wtsi>/Il34<tm1b(EUCOMM)Wtsi> PMID:22729249
- Il4: Il4/Il13<tm3Anjm>/Il4/Il13<tm3Anjm> PMID:11591797
- Il6: Il6<tm1Kopf>/Il6<tm1Kopf> PMID:17581589
- Il6st: Il6st<tm2Thir>/Il6st<tm2Thir> PMID:10661409
- Irf1: Irf1<tm1Mak>/Irf1<tm1Mak> PMID:15240709
- Irf8: Irf8<tm1Hor>/Irf8<tm1Hor> PMID:8861914
- Itgax (integrin alpha X): Itgax<tm1Bll>/Itgax<tm1Bll> PMID:17525267
- Itgb2: Itgb2<M1Btlr>/Itgb2<M1Btlr>
- Itk: Itk<tm1Ljb>/Itk<tm1Ljb> PMID:19416854
- Jak3: Jak3<M1Pgrs>/Jak3<M1Pgrs> PMID:22363534
- Klhl22: Klhl22<em1Cya>/Klhl22<em1Cya> PMID:33109719
- Lcp2: Lcp2<tm1Geha>/Lcp2<tm1Geha> PMID:18203684
- Lig4 (ligase IV, DNA, ATP-dependent): Lig4<tm2.1Fwa>/Lig4<tm2.1Fwa> PMID:20133615
- Lta: Lta<tm1Dch>/Lta<tm1Dch> PMID:16705172; Lta/Tnf<tm1Eug>/Lta/Tnf<tm1Eug> PMID:9834074
- Lyg1 (lysozyme G-like 1): Lyg1<tm1(KOMP)Vlcg>/Lyg1<tm1(KOMP)Vlcg> PMID:28507796
- Map3k4: Map3k4<tm1Flv>/Map3k4<tm1Flv> PMID:15044949
- Map4k3: Map4k3<Gt(RRO270)Byg>/Map4k3<Gt(RRO270)Byg> PMID:21983831
- Mapk14: Mapk14<tm1Jda>/Mapk14<tm1Jda> PMID:19011223
- Mapkapk2: Mapkapk2<tm1Mgl>/Mapkapk2<tm1Mgl> PMID:11971016
- Mir146: Mir146<tm1.1Bal>/Mir146<tm1.1Bal> PMID:20850013
- Mir155 (microRNA 155): Mir155<tm1Rsky>/Mir155<tm1Rsky> PMID:17463289
- Mir378b: Mir378b<em#Yoo>/Mir378b<em#Yoo> PMID:34067003
- Mirc14: Mirc14<tm1.1Ankr>/Mirc14<tm1.1Ankr> PMID:23589855
- Mmp9 (matrix metallopeptidase 9): Mmp9<tm1Tvu>/Mmp9<tm1Tvu> PMID:14764732
- Myd88: Myd88<tm1Aki>/Myd88<tm1Aki> PMID:16461338; Myd88<tm1Aki>/Myd88<tm1Aki> PMID:23334413; Myd88<tm1.1Defr>/Myd88<tm1.1Defr> PMID:26136579
- Nfatc1: Nfatc1<tm1.1Fbs>/Nfatc1<tm1.1Fbs> PMID:32986812
- Nfatc2: Nfatc2<tm1Srf>/Nfatc2<tm1Srf> PMID:14573689
- Nfatc2ip: Nfatc2ip<tm1.1Glm>/Nfatc2ip<tm1.1Glm> PMID:20133688
- Nfil3: Nfil3<tm1.1Brad>/Nfil3<tm1.1Brad> PMID:19749763; Nfil3<tm1Look>/Nfil3<tm1Look> PMID:19995955
- Nfkbid: Nfkbid<tm1Clay>/Nfkbid<tm1Clay> PMID:17641034
- Nlrp10: Nlrp10<tm1Seis>/Nlrp10<tm1Seis> PMID:22538615
- Nme2: Nme2<Gt(69C10)Cmhd>/Nme2<Gt(69C10)Cmhd> PMID:20884616
- Npy1r: Npy1r<tm1.1Wpg>/Npy1r<tm1.1Wpg> PMID:16330815
- Orai1 (ORAI calcium release-activated calcium modulator 1): Orai1<Gt(XL922)Byg>/Orai1<Gt(XL922)Byg> PMID:18059270; Orai1<Gt(XL922)Byg>/Orai1<+> PMID:18059270; Orai1<tm1Rao>/Orai1<tm1Rao> PMID:18591248
- Pigr: Pigr<tm1Ohw>/Pigr<tm1Ohw> PMID:16569672
- Pik3cg: Pik3cg<tm1Pngr>/Pik3cg<tm1Pngr> PMID:10669416
- Pla2g4a: Pla2g4a<tm1Tksh>/Pla2g4a<tm1Tksh> PMID:16172261
- Plcg2: Plcg2<tm1.1Kuro>/Plcg2<tm1.1Kuro> PMID:18203684; Plcg2<tm1Jni>/Plcg2<tm1Jni> PMID:16002670
- Pou2af1: Pou2af1<tm1Pjln>/Pou2af1<tm1Pjln> PMID:17568779
- Ppp3ca: Ppp3ca<tm1Jse>/Ppp3ca<tm1Jse> PMID:8627154
- Prf1: Prf1<tm1Sdz>/Prf1<tm1Sdz> PMID:15069016
- Prkcq: Prkcq<tm1Litt>/Prkcq<tm1Litt> PMID:15528385
- Prkd2: Prkd2<tm1.1Daca>/Prkd2<tm1.1Daca> PMID:20819079
- Psmb10: Psmb10<Tub6>/Psmb10<+> PMID:29654304
- Ptger4: Ptger4<tm1Sna>/Ptger4<tm1Sna> PMID:12740571
- Pycard: Pycard<tm1Tno>/Pycard<tm1Tno> PMID:15507117
- Rasal3: Rasal3<tm1.1Fuj>/Rasal3<tm1.1Fuj> PMID:25652366
- Rcan1: Rcan1<tm1Fmc>/Rcan1<tm1Fmc> PMID:12925851
- Retnlb: Retnlb<tm1Mer>/Retnlb<tm1Mer> PMID:18802073
- Rftn1: Rftn1<tm1Ayos>/Rftn1<tm1Ayos> PMID:19414744
- Ripk2: Ripk2<tm1Ghc>/Ripk2<tm1Ghc> PMID:11894097
- Rnf19b: Rnf19b<tm1Jkorn>/Rnf19b<tm1Jkorn> PMID:19915045
- Sash3: Sash3<tm1Hlz>/Sash3<tm1Hlz> PMID:16227612
- Sh2d1a: Sh2d1a<tm1Pls>/Sh2d1a<tm1Pls> PMID:22683124; Sh2d1a<tm1Vei>/Sh2d1a<tm1Vei> PMID:22683124
- Sh2d1b1: Sh2d1b1/Sh2d1b2<tm1.1Cpt>/Sh2d1b1/Sh2d1b2<tm1.1Cpt> PMID:20962259
- Sh2d1b2: Sh2d1b1/Sh2d1b2<tm1.1Cpt>/Sh2d1b1/Sh2d1b2<tm1.1Cpt> PMID:20962259
- Sh2d2a: Sh2d2a<tm1Jbs>/Sh2d2a<tm1Jbs> PMID:10587356
- Skap1: Skap1<Gt713Lex>/Skap1<Gt713Lex> PMID:17646386
- Slfn8: Slfn8<tm1Aki>/Slfn8<tm1Aki> PMID:29528433
- Spp1 (secreted phosphoprotein 1): Spp1<tm1Rit>/Spp1<tm1Rit> PMID:10657301; Spp1<tm1Rit>/Spp1<tm1Rit> PMID:15485631
- Stat1: Stat1<m2Btlr>/Stat1<m2Btlr>
- Stat4: Stat4<tm1Gru>/Stat4<tm1Gru> PMID:8700209; Stat4<ity14>/Stat4<ity14> PMID:24285835
- Tarm1: Tarm1<tm1Yiw>/Tarm1<tm1Yiw> PMID:33397982
- Tbx21: Tbx21<tm1Glm>/Tbx21<tm1Glm> PMID:11786644
- Tcra-J: Tcra-J<tm1Tgi>/Tcra-J<tm1Tgi> PMID:18056360
- Tespa1: Tespa1<tm1Smoc>/Tespa1<tm1Smoc> PMID:22561606
- Thbs1 (thrombospondin 1): Thbs1<tm1Hyn>/Thbs1<tm1Hyn> PMID:19700744
- Tlr9: Tlr9<M8Btlr>/Tlr9<M8Btlr>
- Tnf: Lta/Tnf<tm1Eug>/Lta/Tnf<tm1Eug> PMID:9834074
- Tnfrsf13c: Tnfrsf13c<Bcmd1>/Tnfrsf13c<Bcmd1> PMID:15368291
- Tnfrsf14: Tnfrsf14<tm1Csj>/Tnfrsf14<tm1Csj> PMID:21347711
- Tnfrsf1b: Tnfrsf1b<tm1Mwm>/Tnfrsf1b<tm1Mwm> PMID:11739497
- Tnfrsf9: Tnfrsf9<tm1Byk>/Tnfrsf9<tm1Byk> PMID:12023342
- Tnfsf11: Tnfsf11<tm1Pngr>/Tnfsf11<tm1Pngr> PMID:9950424
- Tnfsf14: Tnfsf14<tm1Kpf>/Tnfsf14<tm1Kpf> PMID:12070288; Tnfsf14<tm1Lpc>/Tnfsf14<tm1Lpc> PMID:11994431
- Tnfsf4: Tnfsf4<tm1Shr>/Tnfsf4<tm1Shr> PMID:10626891
- Trpm2: Trpm2<tm1.1Alp>/Trpm2<tm1.1Alp> PMID:21709234
- Tyk2: Tyk2<tm1Shmd>/Tyk2<tm1Shmd> PMID:11070174; Tyk2<E775K>/Tyk2<E775K> PMID:11313413; Tyk2<tm1Biat>/Tyk2<tm1Biat> PMID:11070173
- Tyrobp: Tyrobp<tm1Lll>/Tyrobp<tm1Lll> PMID:11021532; Tyrobp<tm1Lll>/Tyrobp<tm1Lll> PMID:19332875
- Usp18: Usp18<ity9>/Usp18<ity9> PMID:20693420
- Usp25: Usp25<Gt(RRS805)Byg>/Usp25<Gt(RRS805)Byg> PMID:23042150
- Vav1: Vav1<tm1Tyb>/Vav1<tm1Tyb> PMID:14623913
- Xcr1: Xcr1<tm2(HBEGF/Venus)Ksho>/Xcr1<+> PMID:23670193

Phenotype: decreased interferon-gamma secretion
reduction in the production or release of the major interferon produced by mitogenically or antigenically stimulated lymphocytes that is involved in immunoregulation
Identifier: MP:0008567
Synonyms: decreased gamma-IFN secretion; decreased gamma-interferon secretion; decreased IFN-gamma secretion; decreased interferon type II secretion; reduced gamma-IFN secretion; reduced gamma-interferon secretion
Parent terms: is a abnormal interferon-gamma secretion
